# Sjogren-Larsson syndrome

Organism: Caenorhabditis elegans
Source: Alliance of Genome Resources disease annotations
Evidence codes: IEA electronic annotation; IMP mutant phenotype

A syndrome that is characterized by ichthyosis, mental retardation, spastic paraparesis, macular dystrophy, and leukoencephalopathy, and has material basis in autosomal recessive inheritance of homozygous or compound heterozygous mutation in the aldehyde dehydrogenase 3 family member A2 (ALDH3A2) gene, which encodes fatty aldehyde dehydrogenase, on chromosome 17p11.

Associated genes (4):
- acs-4 (long-chain-fatty-acid--CoA ligase): implicated via orthology, IEA based on FAA1 (Sce), FAA4 (Sce)
- alh-4 (Aldehyde dehydrogenase): implicated, IMP (hj28) PMID:34237064; IMP (hj29) PMID:34237064; IMP (hj27) PMID:34237064; 1 more | implicated via orthology, IEA based on ALDH3A2 (Hsa), HFD1 (Sce)
- acs-17 (long-chain-fatty-acid--CoA ligase): implicated via orthology, IEA based on FAA1 (Sce), FAA4 (Sce)
- alh-5 (Aldehyde dehydrogenase): implicated via orthology, IEA based on ALDH3A2 (Hsa), HFD1 (Sce)

Identifier: DOID:14501
Synonyms: ALDH3A2-RELATED CONDITION; ALDH3A2-RELATED DISORDERS; congenital icthyosis, mental retardation, spasticity syndrome; FALDH deficiency; fatty acid alcohol oxidoreductase deficiency; Fatty Alcohol:NAD+ Oxidoreductase Deficiency
Parent terms: is a autosomal recessive disease; is a ichthyosis; is a syndrome; is a Genetic Skin Diseases; is a lipid storage disease
